# WAY-339197

Organism: Homo sapiens
Source: Probes & Drugs

Targets (6):
- IMPA1 (inositol monophosphatase 1): biochemical pActivity 5.25
- KMT2A (lysine methyltransferase 2A): biochemical pActivity 4.65
- LMNA (lamin A/C): biochemical pActivity 5.5
- MEN1 (menin 1): biochemical pActivity 4.65
- NPSR1 (neuropeptide S receptor 1): biochemical pActivity 4.7
- PKM (pyruvate kinase M1/2): biochemical pActivity 4.95
